L-glutamate transmembrane transport
Homo sapiens, Harmonizome dataset GO Biological Process Annotations 2025

The directed movement of L-glutamate across a membrane. (Gene Ontology, GO_0089711)

Link: http://amigo.geneontology.org/amigo/term/GO:0015813
Set type: biological process
Association: gene-biological process associations from curated gene annotations
Measurement: association by literature curation

Genes (16):
ARL6IP5 PRAF2 SLC17A7 SLC17A8 SLC1A1 SLC1A2 SLC1A3 SLC1A4 SLC1A6 SLC1A7 SLC25A12 SLC25A13 SLC25A18 SLC25A22 SLC7A11 TTYH1
